# MP_DELAYED_INNER_EAR_DEVELOPMENT

Organism: Mus musculus
Source: MSigDB 2026.2.Mm, Mammalian Phenotype Ontology

slowed progression to structurally mature components of the labyrinth, including the semicircular canals, vestibule and cochlea

Members (6):
- Thrb (thyroid hormone receptor beta)
- Duox2 (dual oxidase 2)
- Gata3 (GATA binding protein 3)
- Pax8 (paired box 8)
- Igf1 (insulin-like growth factor 1)
- Tpo (thyroid peroxidase)

Exact source: MP:0004664
